actomyosin contractile ring contraction
Caenorhabditis elegans, Gene Ontology annotations

The process of an actomyosin ring getting smaller in diameter, in the context of cytokinesis that takes place as part of a cell cycle.

Identifier: GO:0000916
Synonyms: actomyosin contractile ring constriction; contractile ring contraction involved in cell cycle cytokinesis; cytokinesis, actomyosin ring contraction
Parent terms: is a contractile ring contraction; part of actomyosin contractile ring organization
Aspect: biological process
Evidence codes: NAS non-traceable author statement

Genes annotated directly (2):
- pph-6 (Serine/threonine-protein phosphatase 6 catalytic subunit): involved in, NAS PMID:20040490
- saps-1 (Serine/threonine-protein phosphatase 6 regulatory subunit): involved in, NAS PMID:20040490

Complexes and other annotated entities (1):
- pph-6-saps-1 phosphatase complex: involved in, NAS PMID:20040490
